# GSK902056A

Organism: Homo sapiens
Source: Probes & Drugs

Targets (19):
- AKT1 (AKT serine/threonine kinase 1): biochemical pActivity 8.26
- AKT2 (AKT serine/threonine kinase 2): inhibitor; biochemical pActivity 5.66
- AKT3 (AKT serine/threonine kinase 3): biochemical pActivity 7.37
- CIT (citron rho-interacting serine/threonine kinase): inhibitor; biochemical pActivity 5.87
- GSK3A (glycogen synthase kinase 3 alpha): inhibitor; biochemical pActivity 6.95
- GSK3B (glycogen synthase kinase 3 beta): inhibitor; biochemical pActivity 6.87; cellular pActivity 5.94
- HSP90B1 (heat shock protein 90 beta family member 1): inhibitor; biochemical pActivity 6.11
- LATS1 (large tumor suppressor kinase 1): inhibitor; biochemical pActivity 7.15
- PAK4 (p21 (RAC1) activated kinase 4): inhibitor; biochemical pActivity 6.17
- PKN1 (protein kinase N1): inhibitor; biochemical pActivity 7.07
- PKN2 (protein kinase N2): inhibitor; biochemical pActivity 6.24
- PKN3 (protein kinase N3): inhibitor; biochemical pActivity 9.0; cellular pActivity 7.1
- PRKACA (protein kinase cAMP-activated catalytic subunit alpha): inhibitor; biochemical pActivity 5.92
- PRKACB (protein kinase cAMP-activated catalytic subunit beta): inhibitor; biochemical pActivity 6.0
- PRKCB (protein kinase C beta): inhibitor; biochemical pActivity 5.7
- PRKCD (protein kinase C delta): inhibitor; biochemical pActivity 6.43
- PRKCQ (protein kinase C theta): inhibitor; biochemical pActivity 7.29
- PRKG1 (protein kinase cGMP-dependent 1): inhibitor; biochemical pActivity 5.91
- PRKX (protein kinase cAMP-dependent X-linked catalytic subunit): inhibitor; biochemical pActivity 6.75
